# calmodulin-lysine N-methyltransferase activity (GO:0018025)

Organism: Homo sapiens
Source: miEAA, GO Annotations indirect mature

microRNAs (1):
- hsa-miR-26b-5p
